# BIOCARTA_ERYTH_PATHWAY

Organism: Homo sapiens
Source: MSigDB C2, Enrichment Map gene sets

Genes (13):
CCL3, CSF2, CSF3, EPO, FLT3, IGF1, IL11, IL1A, IL3, IL6, IL9, KITLG, TGFB1
